Lactococcus cremoris subsp. cremoris MG1363: curated Gene Ontology annotations
Source: UniProt-GOA
Evidence codes: EXP inferred from experiment; IDA direct assay; IEP expression pattern; IGI genetic interaction; IMP mutant phenotype; IPI physical interaction; ISS sequence or structural similarity

ATPase-coupled transmembrane transporter activity (molecular function, GO:0042626)
- ribU (Riboflavin transporter RibU): enables, IDA PMID:21135102
- ecfT (Energy-coupling factor transporter transmembrane protein EcfT): enables, IDA PMID:21135102
- niaX (Niacin transporter NiaX): enables, IDA PMID:21135102
- ecfA1 (Energy-coupling factor transporter ATP-binding protein EcfA1): enables, IDA PMID:21135102
- ecfA2 (Energy-coupling factor transporter ATP-binding protein EcfA2): enables, IDA PMID:21135102

CTP synthase activity (molecular function, GO:0003883)
- pyrG (CTP synthase): enables, EXP PMID:11500486

DNA-binding transcription repressor activity (molecular function, GO:0001217)
- codY (Global transcriptional regulator CodY): enables, IPI with RefSeq:NC_009004.1 PMID:16040604

N5-(carboxyethyl)ornithine synthase activity (molecular function, GO:0047126)
- ceo (N5-carboxyethyl-ornithine synthase): enables, ISS

arginine:ornithine antiporter activity (molecular function, GO:0043858)
- arcD1 (Arginine/ornithine antiporter ArcD1): enables, EXP PMID:26324452
- arcD2 (Arginine/ornithine antiporter ArcD2): enables, EXP PMID:26324452

peptidoglycan N-acetylglucosaminidase activity (molecular function, GO:0061784)
- acmA (Probable N-acetylmuramidase): enables, IDA PMID:15943817

peptidyl-prolyl cis-trans isomerase activity (molecular function, GO:0003755)
- ppiA (Peptidyl-prolyl cis-trans isomerase): enables, IDA PMID:22442694

protein binding (molecular function, GO:0005515)
- pyrDB (Dihydroorotate dehydrogenase B (NAD(+)), catalytic subunit): enables, IPI with UniProtKB:P56968 PMID:11188687
- pyrK (Dihydroorotate dehydrogenase B (NAD(+)), electron transfer subunit): enables, IPI with UniProtKB:P54322 PMID:11188687

transcription cis-regulatory region binding (molecular function, GO:0000976)
- codY: enables, IPI with RefSeq:NC_009004.1 PMID:16040604

tyrosine-based site-specific recombinase activity (molecular function, GO:0009037)
- xerS (Tyrosine recombinase XerS): enables, IMP PMID:17630835

negative regulation of DNA-templated transcription (biological process, GO:0045892)
- hdiR (HTH cro/C1-type domain-containing protein): involved in, IEP PMID:14617183

positive regulation of interleukin-8 production (biological process, GO:0032757)
- groEL (Chaperonin GroEL): involved in, IGI with UniProtKB:P08571 (occurs in macrophage; occurs in blood) PMID:16368998

protein quality control for misfolded or incompletely synthesized proteins (biological process, GO:0006515)
- clpP (ATP-dependent Clp protease proteolytic subunit): involved in, IMP PMID:9987112

cytoplasm (cellular component, GO:0005737)
- dnaN (Beta sliding clamp): located in, ISS

plasma membrane (cellular component, GO:0005886)
- ribU: located in, IDA PMID:21135102
- ecfT: located in, IDA PMID:21135102
- panT (Pantothenic acid transporter PanT): located in, IDA PMID:21135102
- hmpT (Thiamine precursor transporter HmpT): located in, IDA PMID:21135102
- thiT (Thiamine transporter ThiT): located in, IDA PMID:21135102
- bioY2 (Biotin transporter BioY2): located in, IDA PMID:21135102
- niaX: located in, IDA PMID:21135102
- ecfA1: located in, IDA PMID:21135102
- bioY (Biotin transporter BioY): located in, IDA PMID:21135102
- queT (Queuosine precursor transporter QueT): located in, IDA PMID:21135102
- ecfA2: located in, IDA PMID:21135102
- gadC (Glutamate/gamma-aminobutyrate antiporter): located in, ISS
- dppA (Dipeptide-binding protein): located in, EXP PMID:11409543

protein-DNA complex (cellular component, GO:0032993)
- codY: part of, IPI with RefSeq:NC_009004.1 PMID:16040604
